Structure: ABpraaapap
Species: Caenorhabditis elegans
Database: WormBase anatomy annotations
Description: embryonic cell
Identifier: WBbt:0006629
Parent terms: is a embryonic cell

Genes expressed here (7):
- cnd-1 (Neurogenic differentiation factor 1): WBPaper00040986
- hcp-3 (Histone H3-like centromeric protein hcp-3): uncertain, WBPaper00005281
- myrf-2 (Myelin regulatory factor homolog 2, N-terminal): WBPaper00040986
- egl-18 (Putative transcription factor egl-18): WBPaper00004833
- zip-8 (bZIP transcription factor 8): WBPaper00040986
- elt-6 (Transcription factor elt-6): WBPaper00004833
- ten-1 (EGF-like domain-containing protein;Teneurin-1;Tox-GHH domain-containing protein): WBPaper00025239
